Organism: Homo sapiens
Source: Harmonizome dataset Pathway Commons Protein-Protein Interactions
Set type: interacting protein
Association: protein-protein associations from low-throughput or high-throughput protein-protein interaction data
Measurement: association by data aggregation

Genes (1438):
EIF3L POLR2E PECR VIM TFG PRKCA MAPRE1 PRDX1 DDX21 VCP GNB1L RPLP2 TARS1 HSPA1B HNRNPR HSD17B10 TPR AURKA DLAT PPM1B ARHGAP21 UPF1 CCT7 ABCF1 SLTM
CAMKK2 EPPK1 FLNA SF1 NOP16 CCNB2 EXOSC6 SPR PSMA1 STK33 TUBA1B RPL11 RPS23 HNRNPF SMC4 BUB3 TUBGCP6 DIAPH1 MRPS18C IGF2BP1 BORA DDX3Y HNRNPAB STK10 DDRGK1
SRSF6 ACOT8 PABPC1 EPS15L1 SLIRP RPL4 ANP32B SYK SDAD1 TBK1 TYMP RPUSD2 HSPA9 SUMO3 MYO1C PTPN23 SCAP EEF1E1 WDR36 TSLIG3C CHMP2A MRPL18 DYNLL1 CAT ESF1
LIMA1 KRT5 ATP5F1C RNF20 ARRB1 UTP18 TRMT2A NUP210 API5 HSP90AA1 PCMT1 PTK2B ATP5ME EIF3A NPM1 TAB1 EPRS1 SPTBN1 SPATS2L ZC3H15 RPL26L1 HSPA4 SUMO2 HSPA8 LMNA
MZT2A DAP3 TBC1D15 GTPBP1 LAMA5 PRKDC C19orf53 HSD17B4 RPP30 GART ANXA1 LARS1 HDAC1 AHNAK ACTN4 PRPF19 CSNK1A1 CACYBP UTP14A DDX6 MRPS27 UBC RBM12 FASN POP1
PFDN5 PRPF4 SNRNP40 PDLIM7 ULK3 SUB1 ME2 THRAP3 RUVBL2 GNAI2 SEPTIN7 RPS20 MSH6 RECQL CCNT1 DDX27 SMCHD1 SF3B4 MYL6 RAMAC TRIM28 S100A7 HMGA1 DYNC1I2 H3-4
ZC3H4 RPS6KA4 HARS2 HKDC1 KHSRP HBE1 RANBP1 PPP1CB MAP3K11 FIP1L1 CCNB1 ADD3 TCERG1 RACK1 DKC1 MRTO4 HBG2 TP53 COLGALT1 KLB HS2ST1 AAK1 UCK2 CTNNA1 COPB1
USP10 HMGB2 GRB2 PLCD3 ALDOA TUBGCP4 MCM3 EIF3F ESD NOC4L SRRT CDC27 HSP90AB1 MAP4 PGK1 SYNCRIP H3-3A MRPS35 DNAJA1 CSTF3 HBG1 PPIA CTCF MICU2 NAA15
HPSE POP4 RGPD8 BCAP31 RPS28 HP1BP3 VDAC2 WEE1 DCD ETF1 GANAB CDK17 TCOF1 ABCD3 PSMA2 ESPL1 CPS1 OSGEP MTFMT PFKL MRPL12 UBA1 H2AC21 HNRNPLL NELFA
CHD3 SPAG5 CCT2 NOM1 HSPH1 MRPS34 ADD1 RPS18 PRPF8 RPLP0 HACD3 HMGB3 RPL22 THOC2 TFAM SKP2 AKAP1 SRSF1 RPL21 KRT73 LONP1 HIP1 CBX3 LYPLA2 MAP1B
GCN1 SHMT2 NONO TJP1 CKS2 LSM2 TRMT6 CKAP5 SF3B5 YWHAB CDKN1C ACACA ZFR POLR1G UBR5 SERBP1 CHCHD1 MRPL9 OGT BICD2 MARCKSL1 CA2 PABPN1 STK4 COBLL1
KRT1 ARF5 RPS3A COPS5 SLX4 WDR74 EIF4G2 CLIC1 AZI2 NDUFS1 CRKL CTSD CENPF RAB10 FHOD1 MRE11 GSN MEMO1 CENPV SMARCA4 PRKAG2 SMU1 HSPA6 H1-2 YWHAQ
RPL18A MARK4 MGME1 DRG1 EIF4G1 PRICKLE3 PPP1CC ATIC NOB1 FLNC GTF3C2 NOC3L SCAF4 NTPCR PPIL4 AARS1 RPS12 ATXN2L POLR2C EIF4A3 AGRN SAR1B SSR4 PRPF3 SMARCA5
HNRNPM SARS1 IST1 GPRC5A MARS1 KTN1 CALCOCO2 GEMIN4 RPL36A ZC3H11A AIMP1 PPIH PCBP2 SERPINB5 GLRX3 KRT9 CAMK1D EIF4A1 DDR1 SNRPD1 POLRMT PHKA2 CWF19L1 SOX15 NARS1
RNMT ZFP91 MPHOSPH10 SPAG9 EIF3G HARS1 SDCBP TAF15 TUBB4B NAPA NUDT21 ANP32A VPS35 UBXN7 NUP160 TTLL12 POLD3 ZC3HAV1 TMEM109 RPS16 PRKAB2 LGALS3BP MRPL22 LSM1 GEMIN5
PPT1 MAP3K14 RPS4Y1 GPATCH4 TUBA4A BOLA2 ACOT9 IARS1 SNRPE ATP5PB SPRR2B EIF3K MISP TOMM34 NELFB SCYL2 FKBP4 H2BC13 SH3GLB1 IMP3 ABT1 NIP7 FSCN1 PTCD3 SPIN3
PPID PKN1 GTPBP4 PSMC6 GNB1 TNIK ELAVL1 AFDN POLR3D TOP2A LARP1 GNB2 ARRB2 DHX9 RPS3 KIF2C DHCR24 PSMD1 DHX16 SAFB2 TCP1 RTCB RPL27A CAMK2G MED1
EIF3E IMMT EIF3D ANAPC2 SF3B1 RTRAF TUBGCP5 NELFE YES1 PDHA1 LARP4B PRRC2C RPL35 MARK2 PDIA4 NSUN4 CALM1 POLD1 CMAS CAVIN3 EPB41L1 RPL12 ACTR2 AGBL1 ASCC2
RPS15 RPS6KA3 KHDRBS1 MRPS9 PSMC3 SRPRA CHUK PRKCD ABCE1 SRSF7 TIA1 RPS6 MCM5 MDN1 DDX28 MRPL40 WDCP CKS1B PEG3 RAC1 PSMC5 TMOD3 RPL5 YTHDF3 RPS11
LIN7C MOB1A UHRF1 SSRP1 CCNA2 LUC7L3 DDX20 PUS1 UBA52 SPIN1 TRIM25 SNRPC PIK3R2 MRPS2 TIAL1 ANXA8 UBAP2L IKBKE PIN1 KRT6B CCDC59 DDX56 KNSTRN CSE1L CAPN1
PDE4D MACROH2A1 LDHA RPSA CD2AP KRT17 RBM3 KRT80 PSMD3 POLR2A STMN1 TSR1 GSTK1 RPL23A RPL19 HAUS1 SNX3 CAD SNRPD2 PNPLA6 QKI DBR1 MRM1 APOE CSNK2A1
EEF1A1 MRPL11 HIP1R H4C6 TNK1 CNBP MAP4K4 NME2 GOLGA2 CBR1 AK2 DHRS2 SMURF2 SRP14 CCT6A LDHB KRT2 RPL23 RPL7 NRDC TUFM MTHFD1 ECPAS TSLIG3A FARSB
DYNLT1 ACSM3 DDX5 EIF5B LMNB1 LSM7 APRT DLST U2AF2 ANAPC7 HSPD1 IDE PRKAG1 GOLGB1 EEF1D RBM10 AP2B1 PSMB4 CTU1 YBX3 TANK COL17A1 TXN HBZ TSLIG2
TTC9C RPL8 H1-5 ARHGAP17 H1-1 CDC5L CAPZA2 BUD23 NUP214 KPNA2 VAMP8 CDK3 RPLP1 SEPTIN9 NIPSNAP1 GOLGA7 UBE2NL MYO18A U2AF1 RPL38 ASAH1 CPSF1 PDPK1 ALDH3A2 CCDC88C
PKN2 TRIOBP CKAP4 AP3B2 IQGAP1 VASP RBBP7 MRPL48 HSPE1 HNRNPA3 PRKAA1 RPL18 CAPZB SNRNP70 AP2M1 DARS2 ESYT1 NEDD8 TARDBP HNRNPA1 MRPS18B CUL1 PRDX6 RPL14 SRI
PSME3 NXF1 PSMB1 CDC23 KIF24 SPTAN1 DDX1 TUBB2A H1-0 SPRR2E NDUFA2 MSH2 RUVBL1 PDCD6 ANKHD1 CDC25C CHMP4B NOP56 PPP2R1A ACLY DDX18 CDK2AP1 XRN2 DHX15 UTP23
LSM14B S100A9 MRPS28 RPL7A NOP2 LRRC47 ASF1A RBM4 ACAT1 KRT14 KRT19 RARS1 CIRBP CCDC86 TUBA3C POP5 TTN SRPRB TRIM56 PFDN1 H2AX MELK GTF3C1 CDK13 SLC2A1
ATP5F1D RPS27 URM1 HNRNPDL UBE2M RPS29 HNRNPA2B1 BUD31 IMPDH2 RPS26 POLR1A POLDIP3 RPL31 PDHB PABPC4 MRPS17 EEA1 ACTR3 RPS6KA6 SUMO1 RPS7 NOA1 PMVK PSMD13 NUCLEOLIN
FGFBP1 CPSF7 ATP5F1A TNK2 GAPDH BMP2K SSBP1 DBN1 ZCCHC3 CLPB NOP53 PHGDH IPO7 EXOSC4 COPA POLR3A SLC25A5 TMED10 DDX46 MZT2B KIF2A PPP1R12A EIF3M CEP78 GNL2
RSL1D1 RFC2 SRP9 HAUS8 UFL1 NUP188 EEF2 SPECC1 RAP2B CAPRIN1 MICU1 PRRC1 TFB2M EEF1B2 DNAJC9 TOX4 AIMP2 PEG10 MARCKS U2SURP DDX23 ARFGEF2 SMC2 RPL32 MLEC
CDC42 RPL27 FUBP3 MCM7 FLG2 POLR2H RPS27A GNL3 KRT78 CAPNS1 RPL10A SPRR2A DYNLRB1 DYNC1H1 FUBP1 RARS2 TSN DDX42 IGHG1 TP53RK ANKRD17 CSNK2B RFC4 ANAPC1 TUBG1
HEATR1 RAP1B EIF2S2 GVINP1 STON2 EFTUD2 CDK4 PUM3 TYMS GYS1 GTPBP10 LCN2 HSDL2 PSMA4 LUC7L2 DST DNAH1 HADHA PSMD2 RAN DARS1 DUS3L G3BP1 RPS4Y2 GNB4
INPPL1 CBL PSMA7 LAD1 EPB41L3 TP53BP1 PKMYT1 SDHA H1-3 GTF2E2 STRAP CCT8 CSTF2 MAPK1 SART3 EIF4E FER SF3B3 RBMX KIDINS220 ZYX COPB2 HEXIM1 MTREX YWHAG
GP1BB PRPF31 HNRNPL PI4KA PFN1 PAK5 PSMD4 EEF1G ARG1 MPO FLOT1 LSM6 YWHAE THUMPD1 RPL24 NELFCD NUDC TSLIG3B CLTC SNU13 QARS TGM3 GSK3A TNPO1 ASF1B
SUPV3L1 GTF2I TUBB6 MACROD1 PGAM5 KIFBP STIP1 STOM RPS10 PSMD12 HNRNPH1 MRPS7 NAA38 ASCC3 PRKCSH NME1 RPL15 SLC3A2 AP2A1 PUM1 RPS24 PRKAA2 SCRIB EIF3B EIF4B
DSP MRPS23 ZRANB2 ASPH SNRPD3 GALK1 DIS3 NUSAP1 HRNR UBL5 LYPLA1 CRYBG1 HNRNPH3 CTNND1 NAP1L4 MYH9 SNRPA HTATSF1 CALR ARHGEF6 DGKE MAP3K7 MET DNMT1 IPO5
CUL5 MORF4L2 EMG1 RAD50 PANK4 HSP90B1 G3BP2 YTHDF2 XRCC5 NEXN SRSF9 COL8A1 PBXIP1 RPS5 FUS RPS19 GMPS APEX1 PAICS TMED2 PDCD10 RPL13A CCNO ARHGEF2 NOP14
AKAP8 RBM39 DAZAP1 NRF1 DGKZ MRPS12 CPT1A RPS17 HNRNPH2 KRT77 CYCS RPP38 NOP9 ACP1 SQSTM1 STAT1 CNOT1 RBM14 P4HB PSPC1 ITGA5 EIF2S1 RPS21 NAP1L1 ANXA8L1
ILF2 IK VCAM1 TAGLN2 RRS1 EPS15 UGGT1 EIF3C PUF60 RPS6KA1 CFL1 MYOCD AAR2 ATAD3A HEXIM2 RPS9 NQO2 COASY ALYREF DHX38 ACO2 MYBBP1A STK3 PSMC4 SIK2
ESRP2 EML4 TJP2 TFPI LSG1 RXRB ALB GAK TOPBP1 CUL3 LEO1 MAD1L1 CAPZA1 IGF2R DCAF1 EFL1 HDAC2 TUBB FAM120A TRA2B PFDN2 RPS13 PRMT1 RPS8 MRPS11
PICALM SRSF4 UTRN TBL2 FERMT3 SART1 SREK1 VTA1 THBS1 CDK1 LGALS1 PSMD11 STXBP4 ACTL6A RPN1 SRSF11 FBXO22 NUP93 PRMT5 BSG FASTKD2 NUP155 FXR1 PRKACA CCT5
MARK1 PAFAH1B3 DHX30 KRT4 MRPS16 PPL HNRNPA1L2 TUBA1C TARS2 HNRNPK PKM USP47 BMS1 AUH CLTB KRT6A ERCC6L EPB41 RPL35A NMT1 NOC2L EIF4H SIK3 DDX39B NQO1
PSMC2 FEN1 LIN28B PPA1 EXOSC10 GPKOW RPL30 TMEM214 SRPK1 ESYT2 RPS25 CEP97 ITSN2 AIFM1 SF3B2 HSPA5 ANAPC4 RBBP4 SNRPB2 TOP1 SNRNP200 VARS2 WDR77 LRP11 S100A10
GAR1 FMR1 AP2A2 TRMT112 USP7 SRPK2 PCBP1 TRAP1 MACF1 XPO5 CELF1 RPL37A LARP4 MARK3 RCC1 PHB1 CLTA PHB2 ARL2 RPN2 COPE LYZ IFI16 SFPQ SMARCC1
SNRPA1 NUAK1 UTP3 RPL3 CHLSN SKP1 MTDH ATP5F1B EHHADH RPL26 TUBGCP2 SF3A2 PYCR1 MAPK14 MRPL41 STK38 SERPINB12 PPP1CA PIGK FBL EIF2AK2 PPIL1 POLR3C BLVRB RDX
CTSH PNO1 ZNF326 PDCD6IP KRT8 DNAJC7 EBNA1BP2 RPS14 ITGB4 RANBP2 PIP4K2A CDK7 RBM27 CAVIN1 SVIL DDX3X RAB11FIP5 GTF2E1 PPP2CB MPG RPS15A SLC25A3 ARPC3 PRP4K PLOD1
DSG1 ATP2A2 EPB41L2 METTL16 FN1 TECR KARS1 HNRNPUL2 VAPA PRRC2A DDB1 RBM19 EMD CORO1C MVP H1-4 DDX50 EPN1 SRSF5 USP15 EXOSC5 CSN2 DNM2 EWSR1 HNRNPD
FAR1 POLR2I RPL13 KCTD12 DPY30 GSTP1 NARS2 GNAI3 PTBP3 RRBP1 RPS2 SNRPF PRKAB1 POLR1C IDS CAMK2D USP39 SEC24C RTCA PHF5A NCAPD3 YARS2 ERH DDX17 APOB
SLC1A3 MIF PLK1 PIK3C2A GDI2 MAGT1 BCAS2 RBM17 VDAC1 CPNE1 DYNC1LI2 PPM1A YBX1 HNRNPU CDKN1B CCT4 XRCC6 LRPPRC SLC27A2 RPL37 SURF4 SACK1H STAU1 YWHAZ SGPL1
CSNK1A1L ARCN1 KRT16 SAG RAI14 RRP12 MRPS14 TUBGCP3 CHCHD3 TRMT61A RAC2 RBM26 HPX KRT7 GRWD1 ARHGEF11 CCAR1 RPS4X SRM ELP1 NACA CPSF2 XPO1 KPNB1 SEC31A
DECR1 GUF1 STRBP NPLOC4 MRPS26 YBEY DYNC1LI1 HNRNPC RBM15 CNP KRT10 GTF2B ANXA4 LSM14A PTGES3 UBB RAVER1 PSMB2 SIRT7 PTBP1 PLRG1 ANXA2 RFC1 VARS1 SRSF3
DDOST PSMD9 STAT5B MATR3 ACOX1 LUC7L FLNB PRDX2 SH3GL1 CCDC124 PUS7 WDR6 ZNF787 FLII EIF3I C1QBP SSB KRT13 PKP3 METTL1 NDUFS3 PCM1 DDX54 KRT18 GRSF1
NAT10 PYCR3 FOLR1 MOCS3 HDAC6 EDC4 GSK3B MOGS MCM2 MRPL19 MBNL1 PRPF6 LIG3 PDF BSN CAND1 ARPC2 HBA2 NUMA1 SDHB KRT15 ERLIN1 NFATC2IP RPL17 EGFR
SRRM2 PARP1 TF MCM4 EIF2S3 PRKCI RPA1 ARHGEF12 SPTBN2 ITGA4 SF3A3 BCLAF1 DDX47 HAUS5 HSPB1 NOP10 TUBB3 EEF1A2 POLR2B ATP5PD PNP RPL36 CALU CSDE1 HSPA1L
ALDH18A1 GTF3C4 SEPTIN2 RASAL3 LRRC59 UBR4 TMPO YARS1 BYSL LYAR GTF3C5 NOLC1 PES1 PFKP PMS2 PTPN11 IGF2BP2 CCT3 AKR7A2 PALM2AKAP2 H1-10 RAB35 RBM42 EZR PLEC
DTYMK HMGB1 AP2S1 HNRNPUL1 MAPK8 SF3A1 PIM1 LAMB2 HNRNPA0 DNAJC13 LSM3 MAP3K1 PSMC1 ADAMTSL4 HADHB DNAJC10 HK2 DDX55 EIF3H PSMA6 ACTB ENO1 SRSF2 CHD4 ATP5PO
SND1 S100A8 A1CF MRPS15 PGD MRPL43 JUP RPL10 UBD HEBP1 PTRH2 HNF4A ILF3 IGF2BP3 ACTC1 AURKB MRPL15 TMED9 SYNE1 TRIM29 PPP1R10 ARF4 EIF2AK4 RCC2 VCL
SUPT5H THG1L MRPS31 DSC1 ERI1 HDLBP TBKBP1 CPSF6 RPL6 FARP1 GRB7 CDK5 RANGAP1

Set: NSUN2
NOP2/Sun RNA methyltransferase family, member 2. This gene encodes a methyltransferase that catalyzes the methylation of cytosine to 5-methylcytosine (m5C) at position 34 of intron-containing tRNA(Leu)(CAA) precursors. This modification is necessary to stabilize the anticodon-codon pairing and correctly translate the mRNA. Alternatively spliced transcript variants encoding different isoforms have been noted for this gene.[provided by RefSeq, Mar 2011] (NCBI Entrez Gene Database, 54888)
Link: http://www.ncbi.nlm.nih.gov/gene/54888
